Organism: Homo sapiens
Source: miEAA, miRTarBase mature

microRNAs (141):
hsa-miR-3940-5p, hsa-miR-21-5p, hsa-miR-4771, hsa-miR-6748-5p, hsa-miR-6769b-5p, hsa-miR-4685-5p, hsa-miR-491-5p, hsa-miR-1275, hsa-miR-3151-5p, hsa-miR-6731-5p, hsa-miR-1253, hsa-miR-6806-3p, hsa-miR-1289, hsa-miR-4723-3p, hsa-miR-4481, hsa-miR-497-5p, hsa-miR-107, hsa-miR-4758-5p, hsa-miR-3928-5p, hsa-miR-197-3p, hsa-miR-1205, hsa-miR-7157-5p, hsa-miR-6812-5p, hsa-miR-4660, hsa-miR-6737-5p,
hsa-miR-646, hsa-miR-6803-5p, hsa-miR-6859-3p, hsa-miR-6751-5p, hsa-miR-590-5p, hsa-miR-6726-5p, hsa-miR-151a-5p, hsa-miR-27a-3p, hsa-miR-6778-5p, hsa-miR-3193, hsa-miR-513a-5p, hsa-miR-4310, hsa-miR-6771-5p, hsa-miR-6842-5p, hsa-miR-222-3p, hsa-miR-6840-3p, hsa-miR-6746-5p, hsa-miR-1273h-3p, hsa-miR-127-5p, hsa-miR-6742-5p, hsa-miR-4525, hsa-miR-342-5p, hsa-miR-6838-5p, hsa-miR-6878-5p, hsa-miR-654-5p,
hsa-miR-5588-3p, hsa-miR-296-5p, hsa-miR-4524a-3p, hsa-miR-4749-3p, hsa-miR-6719-3p, hsa-miR-1207-5p, hsa-miR-4524b-5p, hsa-miR-3166, hsa-miR-3158-5p, hsa-miR-103a-3p, hsa-miR-412-3p, hsa-miR-92a-1-5p, hsa-miR-1233-5p, hsa-miR-501-5p, hsa-miR-5010-5p, hsa-miR-5591-5p, hsa-miR-6819-5p, hsa-miR-6793-5p, hsa-miR-15b-5p, hsa-miR-6759-5p, hsa-miR-8069, hsa-miR-25-3p, hsa-miR-6081, hsa-miR-6796-5p, hsa-miR-6835-5p,
hsa-miR-4664-5p, hsa-miR-6736-5p, hsa-miR-299-3p, hsa-miR-4455, hsa-miR-4764-5p, hsa-miR-4472, hsa-miR-541-3p, hsa-miR-6886-5p, hsa-miR-8085, hsa-miR-503-5p, hsa-miR-6756-5p, hsa-miR-4306, hsa-miR-4485-5p, hsa-miR-6747-5p, hsa-miR-7110-5p, hsa-miR-7-5p, hsa-miR-484, hsa-miR-185-5p, hsa-miR-6804-5p, hsa-miR-92a-3p, hsa-miR-4745-5p, hsa-miR-6752-5p, hsa-miR-6788-5p, hsa-miR-4701-3p, hsa-miR-1179,
hsa-miR-6827-5p, hsa-miR-1184, hsa-miR-6090, hsa-miR-17-3p, hsa-miR-30c-1-3p, hsa-miR-195-5p, hsa-miR-1238-5p, hsa-miR-4644, hsa-miR-4447, hsa-miR-6769b-3p, hsa-miR-6769a-5p, hsa-miR-920, hsa-miR-16-5p, hsa-miR-4651, hsa-miR-4763-3p, hsa-miR-489-3p, hsa-miR-4726-3p, hsa-miR-1262, hsa-miR-15a-5p, hsa-miR-4507, hsa-miR-7109-5p, hsa-miR-30c-2-3p, hsa-miR-744-5p, hsa-miR-4665-5p, hsa-miR-3121-5p,
hsa-miR-27b-3p, hsa-miR-608, hsa-miR-3913-3p, hsa-miR-6892-3p, hsa-miR-6077, hsa-miR-6837-5p, hsa-miR-92a-2-5p, hsa-miR-5197-3p, hsa-miR-4300, hsa-miR-424-5p, hsa-miR-3183, hsa-miR-6764-5p, hsa-miR-4524a-5p, hsa-miR-1915-3p, hsa-miR-6766-5p, hsa-miR-6089

microRNA set: SETD1B
